dermoid cyst
Homo sapiens, Rat Genome Database disease ontology annotations

A cystic teratoma that is composed exclusively of mature tissues derived from two or three germ layers (ectoderm, mesoderm and endoderm).

Identifier: DOID:2658
Synonyms: cystic dermoid choristoma; Dermoid; dermoid choristoma; Dermoid Cysts; Dermoids; dermoid tumour
Parent terms: is a cystic teratoma; is a mature teratoma; is a Cysts
Child terms with annotated genes: ring dermoid of cornea (1); oculoectodermal syndrome (1); dermoid cyst of ovary (2)
Evidence codes: IAGP association of genotype and phenotype

Genes annotated directly (2):
- EP300 (EP300 lysine acetyltransferase): IAGP from ClinVar PMID:25741868
- LRP2 (LDL receptor related protein 2): IAGP from ClinVar PMID:25741868

Further genes annotated to more specific terms (4):
FOXO3, KRAS, NSD1, PITX2
